PIK3C2B (phosphatidylinositol-4-phosphate 3-kinase catalytic subunit type 2 beta)
Homo sapiens, KEA3, HIPPIE library

Content: binding partners from HIPPIE

Interacting proteins (45):
CRK, CYLD, EGFR, ERBB2, ESR2, FAN1, FAS, GRB2, H2BC18, INPP4A, INPP4B, INPP5E, ITSN1, ITSN2, KLHL2, LTK, NCK1, NTRK1, NUP98, PDGFRB, PI4K2B, PI4KA, PI4KB, PIK3R1, PIP5K1A,
PIP5K1B, PIP5K1C, PLCB1, PLCB3, PLCB4, PLCD1, PLCD3, PLCG1, PLCG2, SF1, SFN, SH3YL1, SHC1, SINHCAF, SYNJ1, SYNJ2, TRIM25, XPO1, YWHAQ, YWHAZ
